PRKRIP1 (Homo sapiens): relations recorded in curated interaction databases

PRKRIP1 interacts with APEX1 (BioGRID) [PMID 28986522]; APP (BioGRID) [PMID 21832049]; AQR (IntAct) [PMID 28502770]; BCAS2 (IntAct) [PMID 28502770]; BMI1 (IntAct/BioGRID) [PMID 34316702]; BUD31 (IntAct) [PMID 28502770]; CASC3 (IntAct) [PMID 28502770]; CDC40 (IntAct) [PMID 28502770]; CDC5L (IntAct) [PMID 28502770]; CEP70 (IntAct/BioGRID) [PMID 25416956]; CRNKL1 (IntAct) [PMID 28502770]; CWC15 (IntAct) [PMID 28502770]; CWC22 (IntAct) [PMID 28502770]; DBNL (BioGRID) [PMID 35831314]; DHX8 (IntAct) [PMID 28502770]; EFTUD2 (IntAct) [PMID 28502770]; EIF2AK2 (BioGRID/HPRD) [PMID 12679338]; EIF4A3 (IntAct) [PMID 28502770]; ELP1 (BioGRID) [PMID 35831314]; FEM1A (BioGRID) [PMID 33961781]; GSK3B (IntAct/BioGRID) [PMID 30824926]; HNRNPL (BioGRID) [PMID 28611215]; KHDRBS1 (IntAct/BioGRID) [PMID 30021884]; LRP8 (IntAct/BioGRID) [PMID 26496610]; MAGEA11 (IntAct/BioGRID/HPRD) [PMID 16189514].
PRKRIP1 interacts with MAGOHB (IntAct) [PMID 28502770]; MCM2 (BioGRID) [PMID 35831314]; MYCN (BioGRID) [PMID 35013218]; NUCKS1 (BioGRID) [PMID 35831314]; PDGFRA (IntAct/BioGRID) [PMID 26496610]; PHF5A (BioGRID) [PMID 35831314]; PLRG1 (IntAct) [PMID 28502770]; PPIL1 (IntAct) [PMID 28502770]; PRPF19 (IntAct) [PMID 28502770]; PRPF8 (IntAct) [PMID 28502770]; RAF1 (BioGRID) [PMID 36244648]; RBM22 (IntAct) [PMID 28502770]; RBM8A (IntAct) [PMID 28502770]; RNU11 (BioGRID) [PMID 15146077]; SLU7 (IntAct) [PMID 28502770]; SNRNP200 (IntAct) [PMID 28502770]; SNRNP40 (IntAct) [PMID 28502770]; SNRPA1 (IntAct/BioGRID) [PMID 26186194, 28502770, 28514442, 33961781]; SNRPB (IntAct/BioGRID) [PMID 28502770, 35831314]; SNRPB2 (IntAct/BioGRID) [PMID 28502770, 33961781]; SNRPD1 (IntAct/BioGRID) [PMID 28502770, 35831314]; SNRPD2 (IntAct/BioGRID) [PMID 28502770, 35831314]; SNRPD3 (IntAct/BioGRID) [PMID 28502770, 35831314]; SNRPE (IntAct/BioGRID) [PMID 28502770, 28514442, 33961781, 35831314]; SNRPF (IntAct) [PMID 28502770].
PRKRIP1 interacts with SNRPG (IntAct/BioGRID) [PMID 28502770, 28514442, 33961781]; SNRPGP15 (IntAct) [PMID 28514442]; SNRPN (IntAct/BioGRID) [PMID 28514442, 33961781]; SNW1 (IntAct) [PMID 28502770]; SNX27 (BioGRID) [PMID 34315543]; SRRM2 (IntAct) [PMID 28502770]; SRSF7 (BioGRID) [PMID 35831314]; STK24 (BioGRID) [PMID 35831314]; SYF2 (IntAct) [PMID 28502770]; TJP2 (BioGRID) [PMID 35831314]; TOP3B (BioGRID) [PMID 35748872]; TRAF2 (IntAct/BioGRID) [PMID 25416956]; TRIM25 (BioGRID) [PMID 29117863]; XAB2 (IntAct) [PMID 28502770]; XPO1 (BioGRID) [PMID 26673895]; YBX1 (BioGRID) [PMID 35831314]; ZNF217 (BioGRID) [PMID 35831314]; ZRANB1 (BioGRID) [PMID 35944360].
PRKRIP1 is in a complex with PDCD7 (CORUM) [PMID 15146077]; SNRNP25 (CORUM) [PMID 15146077]; SNRNP35 (CORUM) [PMID 15146077]; SNRNP48 (CORUM) [PMID 15146077]; SNRPB (CORUM) [PMID 15146077]; SNRPD1 (CORUM) [PMID 15146077]; SNRPD2 (CORUM) [PMID 15146077]; SNRPD3 (CORUM) [PMID 15146077]; SNRPE (CORUM) [PMID 15146077]; SNRPF (CORUM) [PMID 15146077]; SNRPG (CORUM) [PMID 15146077]; SRSF7 (CORUM) [PMID 15146077]; TOE1 (CORUM) [PMID 15146077]; YBX1 (CORUM) [PMID 15146077].